Aidi injection
Homo sapiens, miEAA, SM2miR mature

microRNAs (12):
- hsa-miR-195-5p
- hsa-miR-191-5p
- hsa-miR-155-5p
- hsa-miR-210-3p
- hsa-miR-27a-3p
- hsa-miR-126-3p
- hsa-miR-181b-5p
- hsa-miR-18a-5p
- hsa-miR-181d-5p
- hsa-miR-125b-5p
- hsa-miR-7-5p
- hsa-let-7a-5p
